microRNA set: SH3YL1
Species: Homo sapiens
Database: miEAA, NPInter mature

microRNAs (64):
- hsa-miR-1251-5p
- hsa-miR-127-3p
- hsa-miR-129-2-3p
- hsa-miR-1290
- hsa-miR-1303
- hsa-miR-142-3p
- hsa-miR-152-3p
- hsa-miR-188-3p
- hsa-miR-190a-5p
- hsa-miR-190b-5p
- hsa-miR-202-3p
- hsa-miR-204-3p
- hsa-miR-2052
- hsa-miR-2053
- hsa-miR-211-3p
- hsa-miR-22-3p
- hsa-miR-224-3p
- hsa-miR-26a-1-3p
- hsa-miR-26a-2-3p
- hsa-miR-28-3p
- hsa-miR-29a-3p
- hsa-miR-3139
- hsa-miR-3144-3p
- hsa-miR-3148
- hsa-miR-3159
- hsa-miR-3160-3p
- hsa-miR-3167
- hsa-miR-32-3p
- hsa-miR-320a-3p
- hsa-miR-320b
- hsa-miR-320c
- hsa-miR-320d
- hsa-miR-320e
- hsa-miR-323a-3p
- hsa-miR-331-3p
- hsa-miR-338-3p
- hsa-miR-340-3p
- hsa-miR-382-5p
- hsa-miR-412-3p
- hsa-miR-4263
- hsa-miR-4323
- hsa-miR-448
- hsa-miR-493-3p
- hsa-miR-513a-3p
- hsa-miR-517-5p
- hsa-miR-541-3p
- hsa-miR-548m
- hsa-miR-548u
- hsa-miR-5590-3p
- hsa-miR-576-3p
- hsa-miR-580-3p
- hsa-miR-590-3p
- hsa-miR-618
- hsa-miR-630
- hsa-miR-641
- hsa-miR-655-3p
- hsa-miR-670-5p
- hsa-miR-6866-3p
- hsa-miR-7-1-3p
- hsa-miR-7-2-3p
- hsa-miR-708-3p
- hsa-miR-875-3p
- hsa-miR-876-3p
- hsa-miR-877-3p
